# secondary active transmembrane transporter activity (GO:0015291)

Organism: Caenorhabditis elegans
Source: WormEnrichr library GO Molecular Function 2018
Set type: genes annotated to a Gene Ontology molecular function

Genes (19):
- T05F1.8 (Phosphate carrier protein, mitochondrial)
- pitr-1 (Phosphate transporter)
- F47E1.4 (Solute carrier organic anion transporter family member)
- F47E1.2 (Solute carrier organic anion transporter family member)
- K02G10.5 (Solute carrier organic anion transporter family member)
- pitr-6 (Phosphate transporter)
- Y70G10A.3 (Solute carrier organic anion transporter family member)
- C33F10.12 (Phosphate carrier protein, mitochondrial)
- pitr-2 (Phosphate transporter)
- pitr-4 (Phosphate transporter)
- C14C10.1 (Phosphate carrier protein, mitochondrial)
- F53B1.8 (Solute carrier organic anion transporter family member)
- slc-25A10 (Mitochondrial dicarboxylate carrier)
- F01G4.6 (Phosphate carrier protein, mitochondrial)
- Y32F6B.1 (Solute carrier organic anion transporter family member)
- pitr-5 (Phosphate transporter)
- pitr-3 (Phosphate transporter)
- F21G4.1 (Solute carrier organic anion transporter family member)
- mcu-1 (Calcium uniporter protein, mitochondrial)
